Organism: Danio rerio
Source: Alliance of Genome Resources disease annotations
Evidence codes: IEA electronic annotation

Associated genes (1):
- rnf31 (ring finger protein 31): implicated via orthology, IEA based on RNF31 (Hsa)

Disease: immunodeficiency 115
A primary immunodeficiency disease that is characterized by the onset of symptoms of immune dysregulation in early infancy and that has material basis in homozygous or compound heterozygous mutation in the RNF31 gene on chromosome 14q11.
Identifier: DOID:0061081
Synonyms: IMD115; immunodeficiency 115 with autoinflammation
Parent terms: is a autosomal recessive disease; is a Hereditary Autoinflammatory Diseases
